GO term: class I DNA-(apurinic or apyrimidinic site) endonuclease activity
Species: Xenopus laevis
Database: Gene Ontology annotations
Description: Catalysis of the cleavage of an AP site 3' of the baseless site by a beta-lyase mechanism, leaving an unsaturated aldehyde, termed a 3'-(4-hydroxy-5-phospho-2-pentenal) residue, and a 5'-phosphate.
Identifier: GO:0140078
Synonyms: AP site-DNA 5'-phosphomonoester-lyase activity; class I DNA-(apurinic or apyrimidinic site) lyase activity; DNA-(apurinic or apyrimidinic site) 5'-phosphomonoester-lyase activity; DNA-(apurinic or apyrimidinic site) lyase activity
Parent terms: is a DNA-(apurinic or apyrimidinic site) endonuclease activity; is a carbon-oxygen lyase activity
Aspect: molecular function
Evidence codes: IEA electronic annotation

Genes annotated directly: enables, IEA (8):
- rps3.L (ribosomal protein S3 L homeolog)
- neil3.L (nei-like DNA glycosylase 3 L homeolog)
- xrcc5.L (X-ray repair complementing defective repair in Chinese hamster cells 5 L homeolog)
- rps3.S (ribosomal protein S3 S homeolog)
- neil2.L (nei-like DNA glycosylase 2 L homeolog)
- alkbh1.L (alkB homolog 1, histone H2A dioxygenase L homeolog)
- ogg1.L (8-oxoguanine DNA glycosylase L homeolog)
- polb.S (polymerase (DNA directed), beta S homeolog)
